# abnormal cytotoxic t cell physiology

Organism: Mus musculus (genes given as human orthologs)
Source: Harmonizome dataset MPO Gene-Phenotype Associations
Set type: phenotype
Association: gene-phenotype associations from phenotyping studies of knockout mice
Measurement: association by various assays depending on phenotype

any functional anomaly of the subset of CD8-positive T lymphocytes capable of directly killing appropriately targeted cells (Mammalian Phenotype Ontology, MP_0005078)

Genes (66):
- FASLG (Fas ligand)
- CD27 (CD27 molecule)
- STX11 (syntaxin 11)
- IL21R (interleukin 21 receptor)
- INPP5D (inositol polyphosphate-5-phosphatase D)
- TNFSF9 (TNF superfamily member 9)
- BATF3 (basic leucine zipper ATF-like transcription factor 3)
- RAB27A (RAB27A, member RAS oncogene family)
- TAP1 (transporter 1, ATP binding cassette subfamily B member)
- PNLIPRP2 (pancreatic lipase related protein 2 (gene/pseudogene))
- PDCD1LG2 (programmed cell death 1 ligand 2)
- LCK (LCK proto-oncogene, Src family tyrosine kinase)
- IL6 (interleukin 6)
- TAP2 (transporter 2, ATP binding cassette subfamily B member)
- LY75 (lymphocyte antigen 75)
- CD226 (CD226 molecule)
- PTPRC (protein tyrosine phosphatase receptor type C)
- PRF1 (perforin 1)
- STAT6 (signal transducer and activator of transcription 6)
- CD28 (CD28 molecule)
- TNF (tumor necrosis factor)
- CARD11 (caspase recruitment domain family member 11)
- TNFSF14 (TNF superfamily member 14)
- CD7 (CD7 molecule)
- IFNGR1 (interferon gamma receptor 1)
- BCL3 (BCL3 transcription coactivator)
- PNP (purine nucleoside phosphorylase)
- ERAP1 (endoplasmic reticulum aminopeptidase 1)
- B2M (beta-2-microglobulin)
- TAPBP (TAP binding protein)
- BCL10 (BCL10 immune signaling adaptor)
- TNFRSF9 (TNF receptor superfamily member 9)
- CD8A (CD8 subunit alpha)
- TPP2 (tripeptidyl peptidase 2)
- REL (REL proto-oncogene, NF-kB subunit)
- IFNG (interferon gamma)
- IL2 (interleukin 2)
- GZMB (granzyme B)
- CD3G (CD3 gamma subunit of T-cell receptor complex)
- PIK3CG (phosphatidylinositol-4,5-bisphosphate 3-kinase catalytic subunit gamma)
- ELF4 (E74 like ETS transcription factor 4)
- EBAG9 (estrogen receptor binding site associated antigen 9)
- CTSC (cathepsin C)
- GZMA (granzyme A)
- LYST (lysosomal trafficking regulator)
- RABGGTA (Rab geranylgeranyltransferase subunit alpha)
- MBTPS1 (membrane bound transcription factor peptidase, site 1)
- RELB (RELB proto-oncogene, NF-kB subunit)
- ITGAL (integrin subunit alpha L)
- SERPINB9 (serpin family B member 9)
- TIPE2 (TNF alpha induced protein 8 like 2)
- TOX (thymocyte selection associated high mobility group box)
- IFNGR2 (interferon gamma receptor 2)
- UNC13D (unc-13 homolog D)
- XCL1 (X-C motif chemokine ligand 1)
- CD8B (CD8 subunit beta)
- IL20RB (interleukin 20 receptor subunit beta)
- FAS (Fas cell surface death receptor)
- HLA-G (major histocompatibility complex, class I, G)
- CHRM1 (cholinergic receptor muscarinic 1)
- PSMB10 (proteasome 20S subunit beta 10)
- IFNAR2 (interferon alpha and beta receptor subunit 2)
- IRF8 (interferon regulatory factor 8)
- PTPRCAP (protein tyrosine phosphatase receptor type C associated protein)
- SH2D1A (SH2 domain containing 1A)
- PSME2 (proteasome activator subunit 2)

Link: http://www.informatics.jax.org/searches/Phat.cgi?id=MP:0005078
